# PMC6249977-12885 2018 5023 MOESM1 ESM.xlsx-Table S8-Table S8 Survival Analysis Of Up-Regulated And PKM2-positively Correlated Metabolic Genes

Organism: Homo sapiens
Source: Enrichr library Rummagene signatures
Set type: gene sets mined from supplementary tables of open-access papers
Resource: https://rummagene.com/

Labelled up (10):
- ABCC1 (ATP binding cassette subfamily C member 1 (ABCC1 blood group))
- ALDOA (aldolase, fructose-bisphosphate A)
- ATP1B3 (ATPase Na+/K+ transporting subunit beta 3)
- HAGHL (hydroxyacylglutathione hydrolase like)
- PFKP (phosphofructokinase, platelet)
- PLCD3 (phospholipase C delta 3)
- PYGB (glycogen phosphorylase B)
- SLC16A3 (solute carrier family 16 member 3)
- SLC2A1 (solute carrier family 2 member 1)
- SLC6A8 (solute carrier family 6 member 8)

Study: PMC6249977
